Phenotype: viable (part 4 of 12)
Species: Saccharomyces cerevisiae S288C
Database: Saccharomyces Genome Database phenotype annotations
Description: The ability to grow under standard growth conditions. For S. cerevisiae, this means that visible colonies are formed from single cells on complete glucose medium (YPD) plates at 30 deg C under normal atmospheric conditions.
Identifier: APO:0000113
Parent terms: is a essentiality
Child terms with annotated genes: viable (doxorubicin) (1); viable (glucitol) (1); viable (calcium dichloride) (1)
Aspect: observable

Genes whose perturbation gives this phenotype, continued:
- MNC1: null, systematic mutation set PMID:16510898
- YAR035C-A: null, systematic mutation set PMID:16510898
- VPS5: null, systematic mutation set PMID:12140549
- YPL114W: null, systematic mutation set PMID:12140549
- GAD1: null, systematic mutation set PMID:12140549
- SUP4 (tRNA-Tyr): null, systematic mutation set PMID:24453985
- SLP1: null, systematic mutation set PMID:12140549; null, classical genetics PMID:16923827
- COG3: null, classical genetics PMID:10562277
- COQ11: null, systematic mutation set PMID:12140549
- PBS2: null, systematic mutation set PMID:12140549
- MGS1: null, systematic mutation set PMID:12140549
- MGR1: null, homozygous diploid, systematic mutation set PMID:11470404; null, systematic mutation set PMID:12140549
- RHO5 (Rho family GTPase RHO5): null, systematic mutation set PMID:12140549
- PCT1: null, systematic mutation set PMID:12140549
- CUP2: null, systematic mutation set PMID:12140549
- YJL118W: null, systematic mutation set PMID:12140549
- YAL045C: null, systematic mutation set PMID:12140549
- YBR209W: null, classical genetics PMID:10407271; null, systematic mutation set PMID:12140549
- RAS1 (Ras family GTPase RAS1): null, classical genetics PMID:6327067; null, systematic mutation set PMID:12140549
- TDA5: null, systematic mutation set PMID:12140549
- IBD2: null, classical genetics, no obvious phenotypes observed for null mutant in FY1679, W303, or CEN.PK2 backgrounds PMID:10028186; null, systematic mutation set PMID:12140549
- RPS24B: null, systematic mutation set PMID:12140549
- YLR184W: null, systematic mutation set PMID:12140549
- TCB2: null, classical genetics PMID:10407274; null, systematic mutation set PMID:12140549
- MNN10: null, systematic mutation set PMID:12140549
- GSR1: null, systematic mutation set PMID:12140549
- YPR039W: null, homozygous diploid, systematic mutation set PMID:11470404; null, systematic mutation set PMID:12140549
- YMR075C-A (uncharacterized protein): null, systematic mutation set PMID:12140549
- YMR135W-A: null, systematic mutation set PMID:12140549
- CTI6: null, systematic mutation set PMID:12140549
- LIA1: null, systematic mutation set PMID:12140549
- VPS1: null, systematic mutation set PMID:12140549
- LHS1: null, systematic mutation set PMID:12140549; null, classical genetics PMID:11101517
- YLR460C: null, systematic mutation set PMID:12140549
- YBL055C: null, systematic mutation set PMID:12140549; null, classical genetics PMID:15657035
- DPC29 (post-initiation translation factor DPC29): null, systematic mutation set PMID:12140549
- BTT1 (CCR4-NOT core subunit BTT1): null, classical genetics PMID:8052529; null, systematic mutation set PMID:12140549
- URM1: null, classical genetics PMID:10713047; null, systematic mutation set PMID:12140549
- SNR17B: null, classical genetics PMID:3308452
- GLK1: null, classical genetics, growth is normal on a variety of carbon sources PMID:332086; null, systematic mutation set PMID:12140549
- URE2: null, systematic mutation set PMID:12140549
- KAE1: null, classical genetics, viable but grows poorly at all temperatures PMID:16874308; null, classical genetics, not strictly essential, although very sick PMID:19172740; null, classical genetics, null mutant is extremely slow-growing PMID:21183954
- YBR196C-A: null, systematic mutation set PMID:16510898
- ROQ1: null, systematic mutation set PMID:12140549
- MET31: null, systematic mutation set PMID:12140549
- CAX4: null, systematic mutation set PMID:12140549
- BOI1: null, systematic mutation set PMID:12140549
- COQ5: null, systematic mutation set PMID:12140549
- EGD2: null, systematic mutation set PMID:12140549
- CWH41: null, systematic mutation set PMID:12140549
- YJR151W-A: null, systematic mutation set PMID:16510898
- YNL040W: null, classical genetics PMID:10649453; null, systematic mutation set PMID:12140549
- HHO1: null, classical genetics PMID:9046096; null, systematic mutation set PMID:12140549
- GRX7: null, systematic mutation set PMID:12140549
- YTA7: null, systematic mutation set PMID:12140549
- LSM6: null, classical genetics PMID:10428970; null, systematic mutation set PMID:12140549; null, systematic mutation set PMID:20413493
- RTF1: null, systematic mutation set PMID:12140549
- RIM101: null, systematic mutation set PMID:12140549
- GSM1 (Zn(II)2Cys6 transcription factor GSM1): null, classical genetics PMID:11353088
- LCL1 (Lcl1p): null, systematic mutation set PMID:12140549
- SNU66: null, systematic mutation set PMID:12140549
- PIN4: null, systematic mutation set PMID:12140549
- SRF1 (phospholipase D regulator): null, systematic mutation set PMID:12140549
- DCG1: null, systematic mutation set PMID:12140549
- AIM36: null, systematic mutation set PMID:12140549
- ASI3: null, systematic mutation set PMID:12140549
- HKR1: null, systematic mutation set PMID:12140549
- YGL188C-A: null, systematic mutation set PMID:16510898
- YJR124C: null, systematic mutation set PMID:12140549
- MTF2: null, systematic mutation set PMID:12140549
- PMT1: null, classical genetics PMID:8367478; null, systematic mutation set PMID:12140549
- LEU1: null, systematic mutation set PMID:12140549
- FSH3: null, systematic mutation set PMID:12140549
- ITR1: null, systematic mutation set PMID:12140549; null, systematic mutation set PMID:15994967
- GLO2: null, classical genetics PMID:9261170; null, systematic mutation set PMID:12140549
- FMP23: null, systematic mutation set PMID:12140549
- UPS2: null, systematic mutation set PMID:12140549
- KAR3: null, systematic mutation set PMID:12140549
- KRE28: null, systematic mutation set PMID:12140549
- PIM1: null, classical genetics PMID:8276800; null, classical genetics PMID:8146662; null, systematic mutation set PMID:12140549
- EAP1: null, systematic mutation set PMID:12140549
- BYE1 (Bye1p): null, systematic mutation set PMID:12140549
- YML034C-A: null, systematic mutation set PMID:12140549
- AIM45: null, systematic mutation set PMID:12140549
- SNR46: null, classical genetics PMID:9160748
- PMT6: null, systematic mutation set PMID:12140549
- MCH1: null, homozygous diploid, systematic mutation set PMID:11470404; null, systematic mutation set PMID:12140549
- RTC6 (mitochondrial 54S ribosomal protein bL36m RTC6): null, systematic mutation set PMID:12140549
- RPL34B (60S ribosomal protein eL34 RPL34B): null, systematic mutation set PMID:12140549
- RPL41B: null, systematic mutation set PMID:12140549
- SIN3 (transcriptional regulator SIN3): null, systematic mutation set PMID:12140549
- YIL058W: null, systematic mutation set PMID:12140549
- YER152C: null, systematic mutation set PMID:12140549
- GAS2: null, systematic mutation set PMID:12140549; null, classical genetics PMID:17189486
- ERD1: null, systematic mutation set PMID:12140549
- YAT1: null, systematic mutation set PMID:12140549
- YLR255C: null, systematic mutation set PMID:12140549
- YKR070W: null, systematic mutation set PMID:12140549
- MSP1: null, systematic mutation set PMID:12140549
- RPA14: null, classical genetics PMID:7768955; null, classical genetics PMID:9121426; null, systematic mutation set PMID:12140549
- INO1: null, classical genetics PMID:2642902; null, systematic mutation set PMID:12140549
- EST2: null, systematic mutation set PMID:12140549
- MRPS28: null, systematic mutation set PMID:12140549
- OCT1: null, systematic mutation set PMID:12140549
- YPR096C: null, systematic mutation set PMID:12140549
- CPR3: null, classical genetics PMID:9371805; null, systematic mutation set PMID:12140549
- HRQ1: null, classical genetics PMID:10077188; null, systematic mutation set PMID:12140549
- CCC1: null, homozygous diploid, systematic mutation set PMID:11470404; null, systematic mutation set PMID:12140549
- LIH1: null, homozygous diploid, systematic mutation set PMID:11470404; null, systematic mutation set PMID:12140549
- SSQ1: null, systematic mutation set PMID:12140549
- PUF4 (Puf4p): null, systematic mutation set PMID:12140549
- GAL10: null, systematic mutation set PMID:12140549
- BUB3: null, systematic mutation set PMID:12140549
- PMP2: null, systematic mutation set PMID:12140549
- BUD19: null, systematic mutation set PMID:12140549
- OSH6: null, classical genetics PMID:11238399; null, classical genetics PMID:10095102; null, systematic mutation set PMID:12140549
- DMC1: null, classical genetics PMID:1581960; null, systematic mutation set PMID:12140549
- SEC65: null, classical genetics PMID:1313948
- YLR252W: null, systematic mutation set PMID:12140549
- SKA1 (Ska1p): null, systematic mutation set PMID:12140549
- RGM1 (Rgm1p): null, classical genetics PMID:1923755; null, systematic mutation set PMID:12140549
- HFM1: null, systematic mutation set PMID:12140549
- TUP1: null, systematic mutation set PMID:12140549
- YDR344C: null, systematic mutation set PMID:12140549
- ZEO1: null, systematic mutation set PMID:12140549
- YLR126C: null, classical genetics PMID:11054824; null, systematic mutation set PMID:12140549
- SOA1 (Soa1p): null, systematic mutation set PMID:12140549
- RNR4: null, classical genetics PMID:9315671; null, systematic mutation set PMID:12140549; null, classical genetics PMID:18273813
- YDR015C: null, classical genetics PMID:10649455; null, homozygous diploid, systematic mutation set PMID:11470404; null, systematic mutation set PMID:12140549
- YBR287W: null, systematic mutation set PMID:12140549
- LAA2: null, homozygous diploid, systematic mutation set PMID:11470404; null, systematic mutation set PMID:12140549
- SSL2: unspecified, classical genetics PMID:15141027
- SOV1: null, systematic mutation set PMID:12140549
- AVT6: null, systematic mutation set PMID:12140549
- URN1: null, systematic mutation set PMID:12140549
- BOL2: null, systematic mutation set PMID:12140549; null, classical genetics PMID:18281282
- BUD2: null, classical genetics PMID:8262070; null, systematic mutation set PMID:12140549
- RPL40A: null, systematic mutation set PMID:12140549
- ATG9: null, homozygous diploid, systematic mutation set PMID:11470404; null, systematic mutation set PMID:12140549
- TMA17: null, systematic mutation set PMID:12140549
- CTK2: null, systematic mutation set PMID:12140549
- GTA1 (Gta1p): null, systematic mutation set PMID:12140549
- EXO1: null, classical genetics PMID:9683672; null, systematic mutation set PMID:12140549
- CDC55: null, classical genetics PMID:1656238
- COS12: null, systematic mutation set PMID:12140549
- YNL276C: null, systematic mutation set PMID:12140549
- DOC1: null, systematic mutation set PMID:12140549
- CNE1: null, systematic mutation set PMID:12140549
- NUP116 (FG-nucleoporin NUP116): null, classical genetics, requires prolonged incubation as strains are slow growing PMID:1385442
- DFG5: null, systematic mutation set PMID:12140549
- LGE1: null, systematic mutation set PMID:12140549
- THI22: null, systematic mutation set PMID:12140549
- NAT3: null, classical genetics PMID:10545125; null, systematic mutation set PMID:12140549
- PIH1: null, systematic mutation set PMID:12140549
- AVT4: null, systematic mutation set PMID:12140549
- YGP1: null, systematic mutation set PMID:12140549
- APL6: null, systematic mutation set PMID:12140549
- YMR052C-A: null, systematic mutation set PMID:12140549
- DSD1: null, classical genetics PMID:9639312; null, systematic mutation set PMID:12140549
- CCP1: null, systematic mutation set PMID:12140549
- ERP3: null, systematic mutation set PMID:12140549
- ZRG17: null, systematic mutation set PMID:12140549
- VMS1: null, systematic mutation set PMID:12140549
- SPO7: null, systematic mutation set PMID:12140549
- CIS1: null, classical genetics PMID:11470516; null, systematic mutation set PMID:12140549
- INA22: null, systematic mutation set PMID:12140549
- CSA1: null, systematic mutation set PMID:12140549
- EST1: null, systematic mutation set PMID:12140549
- INH1: null, classical genetics, no growth phenotype on fermentable or nonfermentable carbon sources PMID:2138617; null, systematic mutation set PMID:12140549
- KRE2: null, systematic mutation set PMID:12140549
- NUP42 (FG-nucleoporin NUP42): null, classical genetics PMID:7634338; null, systematic mutation set PMID:12140549
- YDR338C: null, systematic mutation set PMID:12140549
- SRN2: null, systematic mutation set PMID:12140549
- SNR63: null, classical genetics PMID:10024243
- YHP1 (Yhp1p): null, systematic mutation set PMID:12140549
- SLX8: null, systematic mutation set PMID:12140549
- RHO2: null, systematic mutation set PMID:12140549
- RAD50: null, systematic mutation set PMID:12140549
- YPK1: null, systematic mutation set PMID:12140549
- YDL011C: null, systematic mutation set PMID:12140549
- RPL12B: null, systematic mutation set PMID:12140549
- TRM11: null, systematic mutation set PMID:12140549
- OPI8: null, systematic mutation set PMID:12140549
- RPS16B: null, systematic mutation set PMID:12140549
- MTC1: null, systematic mutation set PMID:12140549
- YPF1: null, systematic mutation set PMID:12140549
- VAM10: null, systematic mutation set PMID:12140549
- OYE3: null, systematic mutation set PMID:12140549
- FUN30: null, classical genetics PMID:10454593; null, classical genetics PMID:8144453; null, systematic mutation set PMID:12140549
- YGL041C: null, systematic mutation set PMID:12140549
- YOR050C: null, systematic mutation set PMID:12140549
- YBR090C: null, systematic mutation set PMID:12140549
- AIP5: null, systematic mutation set PMID:12140549
- SSA2: null, classical genetics PMID:6386178; null, systematic mutation set PMID:12140549
- YLR366W: null, systematic mutation set PMID:12140549
- CHM7: null, systematic mutation set PMID:12140549
- KEL3: null, systematic mutation set PMID:12140549
- RPP2A: null, systematic mutation set PMID:12140549
- ALG9 (dolichyl-P-Man:Man(6)GlcNAc(2)-PP-dolichol alpha-1,2-mannosyltransferase): null, classical genetics PMID:8692962; null, classical genetics PMID:10649453; null, systematic mutation set PMID:12140549
- YPR123C: null, systematic mutation set PMID:12140549
- CNB1: null, systematic mutation set PMID:12140549
- YNCN0010C: null, systematic mutation set PMID:24453985
- VPS63: null, systematic mutation set PMID:12140549
- CIN10: null, systematic mutation set PMID:12140549
- NYV1: null, systematic mutation set PMID:12140549
- NPR2: null, systematic mutation set PMID:12140549
- TOM7: null, classical genetics PMID:8641278; null, systematic mutation set PMID:12140549
- ADE3: null, systematic mutation set PMID:12140549
- VNX1: null, classical genetics PMID:9544246; null, systematic mutation set PMID:12140549
- PSY4: null, systematic mutation set PMID:12140549; null, classical genetics PMID:16857015
- YPL077C: null, homozygous diploid, systematic mutation set PMID:11470404; null, systematic mutation set PMID:12140549
- PLN1: null, systematic mutation set PMID:12140549
- PIR5: null, systematic mutation set PMID:12140549
- YNCN0011W: null, systematic mutation set PMID:24453985
- YGR039W: null, systematic mutation set PMID:12140549
- YLR179C: null, systematic mutation set PMID:12140549
- YNCD0003W (tRNA-Lys): null, systematic mutation set PMID:24453985
- CLC1: null, systematic mutation set PMID:12140549
- ERG29: null, classical genetics, in a respiratory-defective strain
- HIS1: null, systematic mutation set PMID:12140549
- NGL1: null, systematic mutation set PMID:12140549
- YBR200W-A: null, systematic mutation set PMID:16510898
- SKI2: null, systematic mutation set PMID:12140549
- POF1: null, systematic mutation set PMID:12140549
- SIR1: null, systematic mutation set PMID:12140549
- YOR131C: null, systematic mutation set PMID:12140549
- SPP1: null, classical genetics PMID:11752412; null, systematic mutation set PMID:12140549
- PHO8: null, systematic mutation set PMID:12140549
- MIX17: null, systematic mutation set PMID:12140549
- YDR509W: null, systematic mutation set PMID:12140549
- NNF2: null, classical genetics PMID:11486042; null, systematic mutation set PMID:12140549
- PTH2: null, systematic mutation set PMID:12140549
- SRC1: null, homozygous diploid, systematic mutation set PMID:11470404; null, systematic mutation set PMID:12140549
- FAA3: null, systematic mutation set PMID:12140549
- YMR1: null, classical genetics PMID:10572263; null, systematic mutation set PMID:12140549
- YBL096C: null, systematic mutation set PMID:12140549
- SCD6: null, systematic mutation set PMID:12140549
- TIR2: null, systematic mutation set PMID:12140549
- TIM54: null, classical genetics PMID:17893242
- UBX6: null, systematic mutation set PMID:12140549
- NQM1: null, systematic mutation set PMID:12140549
- FMP46: null, systematic mutation set PMID:12140549
- APD1: null, systematic mutation set PMID:12140549
- BTS1: null, classical genetics PMID:7665600; null, systematic mutation set PMID:12140549
- BRO1: null, systematic mutation set PMID:12140549
- SEM1: null, systematic mutation set PMID:12140549; null, systematic mutation set PMID:15994967
- SWM2: null, systematic mutation set PMID:12140549; null, classical genetics PMID:12489128
- IMD2: null, classical genetics PMID:12746440
- GIC2: null, systematic mutation set PMID:12140549
- IMT3: null, classical genetics PMID:2664453; null, systematic mutation set PMID:24453985
- GPT2: null, systematic mutation set PMID:12140549
- YDL109C: null, homozygous diploid, systematic mutation set PMID:11470404; null, systematic mutation set PMID:12140549
- UBP14: null, systematic mutation set PMID:12140549
- YDR290W: null, systematic mutation set PMID:12140549
- BCY1: null, systematic mutation set PMID:12140549
- TFB6: null, systematic mutation set PMID:12140549
- YGL006W-A: null, systematic mutation set PMID:16510898
- YNL285W: null, systematic mutation set PMID:12140549
- RPL4A: null, systematic mutation set PMID:12140549
- PLM2 (Plm2p): null, systematic mutation set PMID:12140549; null, classical genetics PMID:12760057
- EXO5: null, systematic mutation set PMID:12140549
- TSR2: null, systematic mutation set PMID:12140549
- FCY1: null, classical genetics PMID:9000374; null, systematic mutation set PMID:12140549
- YLR235C: null, systematic mutation set PMID:12140549
- ENT2: null, classical genetics PMID:10449404; null, systematic mutation set PMID:12140549
- YIM1: null, systematic mutation set PMID:12140549
- SCW11: null, systematic mutation set PMID:12140549
- YER188W: null, systematic mutation set PMID:12140549
- REH1: null, systematic mutation set PMID:12140549
- XDJ1: null, systematic mutation set PMID:12140549; null, classical genetics, no obvious growth phenotypes PMID:23329686
- TSC3: null, classical genetics PMID:10713067; null, systematic mutation set PMID:16510898
- HUA1: null, systematic mutation set PMID:12140549
- SLX5: null, systematic mutation set PMID:12140549
- DCW1: null, classical genetics PMID:10095102; null, systematic mutation set PMID:12140549
- HOP1 (Hop1p): null, systematic mutation set PMID:12140549
- TAZ1: null, systematic mutation set PMID:12140549; null, classical genetics PMID:19656950
- PAU11: null, systematic mutation set PMID:12140549
- EPO1: null, systematic mutation set PMID:12140549
- RPL43B: null, classical genetics PMID:10588896
- TRX3: null, systematic mutation set PMID:12140549
- HXT3: null, systematic mutation set PMID:12140549
- FIT2 (Fit2p): null, systematic mutation set PMID:12140549
- TRE1: null, systematic mutation set PMID:12140549; null, classical genetics PMID:16456538
- ALG3 (dolichyl-P-Man:Man(5)GlcNAc(2)-PP-dolichol alpha-1,3-mannosyltransferase): null, systematic mutation set PMID:12140549
- TPS1: null, systematic mutation set PMID:12140549
- GLN3: null, systematic mutation set PMID:12140549
- VPS53: null, systematic mutation set PMID:12140549
- QDR2: null, systematic mutation set PMID:12140549
- RAD59: null, systematic mutation set PMID:12140549
- NEW1: null, systematic mutation set PMID:12140549
- YKL031W: null, classical genetics PMID:10095102; null, systematic mutation set PMID:12140549
- GET3: null, classical genetics PMID:10407274; null, systematic mutation set PMID:12140549
- YOR309C: null, systematic mutation set PMID:12140549
- IRC5: null, classical genetics PMID:10077188; null, systematic mutation set PMID:12140549
- LPP1: null, systematic mutation set PMID:12140549
- THP2: null, systematic mutation set PMID:12140549
- ODC1: null, systematic mutation set PMID:12140549
- GSH2: null, systematic mutation set PMID:12140549
- ECM2 (Pre-mRNA-splicing factor ECM2): null, systematic mutation set PMID:12140549
- SIZ1: null, systematic mutation set PMID:12140549
- YRB30: null, systematic mutation set PMID:12140549
- HOR7: null, systematic mutation set PMID:12140549
- IRC8: null, systematic mutation set PMID:12140549
- IRC19: null, classical genetics PMID:10487931; null, systematic mutation set PMID:12140549
- YKR075C: null, systematic mutation set PMID:12140549; null, systematic mutation set PMID:20413493
- SNF3: null, classical genetics PMID:2046678; null, systematic mutation set PMID:12140549
- MUP3: null, systematic mutation set PMID:12140549
- RGD3: null, homozygous diploid, systematic mutation set PMID:11470404; null, systematic mutation set PMID:12140549
- GOT1: null, systematic mutation set PMID:12140549
- YDL068W: null, systematic mutation set PMID:12140549
- MRPL25: null, systematic mutation set PMID:12140549
- YLR434C: null, systematic mutation set PMID:12140549
- RPL27B (60S ribosomal protein eL27 RPL27B): null, systematic mutation set PMID:12140549
- DPH2: null, systematic mutation set PMID:12140549
- SAM3: null, systematic mutation set PMID:12140549
- AIM18: null, systematic mutation set PMID:12140549
- MIR1: null, systematic mutation set PMID:12140549; null, classical genetics, YPD PMID:27836624
- VPS70: null, systematic mutation set PMID:12140549
- TOR1: null, systematic mutation set PMID:12140549
- SNR13 (ncRNA): null, classical genetics PMID:10024243
- MSN4: null, systematic mutation set PMID:12140549
- UTR4 (putative acireductone synthase UTR4): null, systematic mutation set PMID:12140549
- UGA4: null, systematic mutation set PMID:12140549
- LYS14: null, systematic mutation set PMID:12140549
- ATG14: null, classical genetics PMID:10407278; null, systematic mutation set PMID:12140549
- RPS29B: null, systematic mutation set PMID:12140549
- AVT3: null, systematic mutation set PMID:12140549
- PKP1: null, homozygous diploid, systematic mutation set PMID:11470404; null, systematic mutation set PMID:12140549
- RBL2: null, systematic mutation set PMID:12140549
- AST1: null, classical genetics PMID:7822420; null, systematic mutation set PMID:12140549
- ARF1: null, systematic mutation set PMID:12140549
- CIN2 (GTPase-activating protein CIN2): null, systematic mutation set PMID:12140549
- INP2: null, systematic mutation set PMID:12140549
- SNR58: null, classical genetics PMID:10024243
- VPS20: null, systematic mutation set PMID:12140549
- YOR008C-A: null, systematic mutation set PMID:12140549
- YDL012C: null, systematic mutation set PMID:12140549
- YGR174W-A: null, systematic mutation set PMID:16510898
- RPL29: null, systematic mutation set PMID:12140549; null, classical genetics, YPD PMID:22377630
- CWC27: null, systematic mutation set PMID:12140549
- NUP2: null, systematic mutation set PMID:12140549
- KCS1: null, systematic mutation set PMID:12140549
- ERC1: null, systematic mutation set PMID:12140549
- FMP33: null, systematic mutation set PMID:12140549
- NBA1: null, systematic mutation set PMID:12140549
- YNCG0037W: null, systematic mutation set PMID:24453985
- NVJ2: null, systematic mutation set PMID:12140549
- URA5: null, systematic mutation set PMID:12140549
- HMT1: null, systematic mutation set PMID:12140549
- YJU3: null, classical genetics PMID:1626433; null, systematic mutation set PMID:12140549
- SNR34: null, classical genetics PMID:7630735; null, classical genetics PMID:9160748
- RAX1: null, classical genetics PMID:10407273; null, systematic mutation set PMID:12140549
- RAD17: null, systematic mutation set PMID:12140549
- NOT3: null, systematic mutation set PMID:12140549; null, systematic mutation set PMID:15994967; null, classical genetics PMID:16275785
- SKT5: null, systematic mutation set PMID:12140549
- ZWF1: null, systematic mutation set PMID:12140549; null, systematic mutation set PMID:20413493
- ATG27: null, systematic mutation set PMID:12140549; null, classical genetics, nitrogen starvation, nonessential for autophagy; viable after 3 day nitrogen starvation followed by transfer to rich medi PMID:32693712
- CTH1: null, systematic mutation set PMID:12140549
- ISN1: null, systematic mutation set PMID:12140549
- YJR115W: null, systematic mutation set PMID:12140549
- DSE1 (Dse1p): null, systematic mutation set PMID:12140549
- MAD1: null, systematic mutation set PMID:12140549
- YGR025W: null, systematic mutation set PMID:12140549
- SRL3: null, classical genetics PMID:10375630; null, systematic mutation set PMID:12140549
- TLD1: null, systematic mutation set PMID:12140549
- YDL023C: null, systematic mutation set PMID:12140549
- YBL062W: null, systematic mutation set PMID:12140549
- RIM20: null, systematic mutation set PMID:12140549
- CWC15: null, systematic mutation set PMID:12140549
- HCR1: null, systematic mutation set PMID:12140549
- GPM1: null, classical genetics, YPGE (3% glycerol, 2% ethanol) PMID:400791
- RPS1A: null, systematic mutation set PMID:12140549
- REC107: null, systematic mutation set PMID:12140549
- FPY1 (flavin adenine dinucleotide pyrophosphatase): null, systematic mutation set PMID:12140549
- YOL099C: null, systematic mutation set PMID:12140549
- SHP1: null, systematic mutation set PMID:12140549
- YGR050C: null, systematic mutation set PMID:12140549
- ARG81: null, systematic mutation set PMID:12140549
- RPS11A: null, systematic mutation set PMID:12140549
- MRPL1: null, systematic mutation set PMID:12140549
- ARP9: null, classical genetics PMID:9726966; null, classical genetics PMID:9844636
- RAD6: null, systematic mutation set PMID:12140549
- APE2: null, systematic mutation set PMID:12140549
- YNCD0016C (tRNA-Gln): null, systematic mutation set PMID:24453985
- WAR1: null, classical genetics PMID:11353088; null, systematic mutation set PMID:12140549
- YAP1801: null, systematic mutation set PMID:12140549
- AXL1: null, systematic mutation set PMID:12140549
- EIS1: null, systematic mutation set PMID:12140549
- RER2: null, classical genetics PMID:9858571
- LSM7: null, classical genetics PMID:10428970; null, systematic mutation set PMID:20413493
- CSE2: null, systematic mutation set PMID:12140549
- YNCK0017W: null, systematic mutation set PMID:24453985
- MER1: null, systematic mutation set PMID:12140549
- YOL029C: null, systematic mutation set PMID:12140549
- AFR1: null, systematic mutation set PMID:12140549
- SUC2: null, systematic mutation set PMID:12140549
- ATP14 (F1F0 ATP synthase subunit h): null, systematic mutation set PMID:12140549
- AIM34: null, systematic mutation set PMID:12140549
- DBP1: null, homozygous diploid, systematic mutation set PMID:11470404; null, systematic mutation set PMID:12140549
- YNCN0012C: null, systematic mutation set PMID:24453985
- XRN1: null, systematic mutation set PMID:12140549
- YNCP0017C: null, systematic mutation set PMID:24453985
- YMR007W: null, systematic mutation set PMID:12140549
- TPM2: null, systematic mutation set PMID:12140549
- YHR078W: null, systematic mutation set PMID:12140549
- SNR57: null, classical genetics PMID:10024243
- YPL062W: null, systematic mutation set PMID:12140549
- SDH5: null, systematic mutation set PMID:12140549
- MET2: null, systematic mutation set PMID:12140549
- MRPS17 (mitochondrial 37S ribosomal protein uS17m MRPS17): null, systematic mutation set PMID:12140549
- SNI445: null, systematic mutation set PMID:12140549
- MMO1: null, classical genetics PMID:10095102; null, systematic mutation set PMID:12140549
- KIN1: null, systematic mutation set PMID:12140549
- BFA1: null, classical genetics, YPD PMID:9301024; null, systematic mutation set PMID:12140549
- YDL032W: null, systematic mutation set PMID:12140549
- GAS1: null, systematic mutation set PMID:12140549
- COA3 (Coa3p): null, systematic mutation set PMID:16510898; null, classical genetics PMID:20876281
- YNCO0016W: null, systematic mutation set PMID:24453985
- YOL106W: null, systematic mutation set PMID:12140549
- YLR001C: null, systematic mutation set PMID:12140549
- USV1: null, systematic mutation set PMID:12140549
- CDC50 (aminophospholipid translocase regulatory protein CDC50): null, systematic mutation set PMID:12140549
- AUS1: null, systematic mutation set PMID:12140549
- QCR2: null, systematic mutation set PMID:12140549
- YNCN0007W: null, systematic mutation set PMID:24453985
- GAL7: null, systematic mutation set PMID:12140549
- ACF4: null, systematic mutation set PMID:12140549
- SRO77: null, classical genetics PMID:9691031; null, classical genetics PMID:9837945; null, systematic mutation set PMID:12140549
- RAD54: null, systematic mutation set PMID:12140549
- GDT1: null, systematic mutation set PMID:12140549
- DHH1: null, systematic mutation set PMID:12140549
- KTR1: null, systematic mutation set PMID:12140549
- MNT4: null, systematic mutation set PMID:12140549
- YIL067C: null, systematic mutation set PMID:12140549
- SNT2: null, classical genetics PMID:10029993; null, systematic mutation set PMID:12140549
- AVT7: null, systematic mutation set PMID:12140549
- YCL002C: null, systematic mutation set PMID:12140549
- ATP7: null, systematic mutation set PMID:12140549
- YDL034W: null, systematic mutation set PMID:12140549
- MRPL23: null, systematic mutation set PMID:12140549
- CBP3: null, systematic mutation set PMID:12140549
- SSK2: null, systematic mutation set PMID:12140549
- ANS1 (Ans1p): null, systematic mutation set PMID:12140549
